Transcription factor: LBX2 (ladybird homeobox 2)
Species: Homo sapiens
Database: ChEA3 tissue library, cervix
Content: genes co-expressed with the factor in samples of this tissue

Co-expressed genes (300):
CYP4F12, RP4-614O4.11, SVIL2P, CIDEC, CC2D2B, RPS21P4, FAM25G, GRM5, SAA2, FMO2, RP3-465N24.5, KRTAP5-2, TFF3, RP4-777O23.3, BMS1P3, NDP, CSPG4P13, GPR146, RP11-467J12.4, RPTN, ZP3RP, KCNK4, IFITM4P, HOXA6, FXYD2,
C1QTNF3-AMACR, RP11-343C2.9, XXBAC-BPG181B23.6, CLCA4, RP11-434D12.1, RP13-726E6.2, RP11-123K3.4, CYP4F29P, PLAC9, ANKFN1, CHST4, RP11-403I13.4, CYP4F35P, CFAP99, STAB2, NKX6-2, SRD5A2, GJA5, RP11-141C7.2, RP13-33H18.1, FAM86FP, RP11-403P17.5, ANTXRL, CDRT15, IGHE,
C1QTNF9B, SPDYE18, ALDH3B2, VPS11, PFN1P6, KRTDAP, SIGLEC6, NRN1L, RP11-506K19.1, RP11-96C23.11, CAPN3, AF011889.5, AC213203.1, RP11-343C2.7, SCGB2A2, AC144568.4, RP11-231C14.6, PFN1P3, RP11-77K12.5, TMEM61, FAM90A2P, MUCL3, RPL13, CYP4F24P, PNOC,
CEACAM20, DSG1, RP11-81A22.5, SEPTIN7P6, PFN1P4, SSPOP, KRT1, RP11-307N16.6, RP11-369J21.13, TUBA3D, RP11-986G18.3, RP11-697N18.3, SIGLEC22P, GUCY2C, GLUD1P2, CRNN, TBC1D26, ADAD2, LDC1P, RP11-236F9.2, CRHBP, GRIFIN, PRSS51, TRGV1, RAB44,
RP11-382B18.5, IDSP1, MS4A15, AC005779.2, TDH, RP11-574E24.3, RP11-206L10.8, AC131097.4, HCG22, RNF186, MYBPC1, IGKJ2, ZNF727, MUC3A, PGBD4P3, FAM3D, PGAM2, FAM238A, CDR1, SIGLEC17P, ACR, CADM3, OR5BT1P, ANTXRLP1, OR52V1P,
PARP4P3, RP11-303G3.6, RNY4P13, PRSS2, RSU1P3, OR2A1, REG3A, LINC02572, AC007875.2, RP11-1036E20.7, MIPEPP3, AC130709.1, MUC22, ACSM5P1, IGKJ1, CTD-2285G11.1, H3P4, GOLGA8M, AL365273.1, AC055876.1, DRC11L, TSSK1B, RP11-166N6.3, RP11-508N22.9, MRPL42P4,
SEC16B, TMEM238L, NUS1P2, AC016582.2, SAA2-SAA4, RP4-809F18.1, RP11-65B7.2, RP11-17M15.2, PFN1P10, SNX18P26, GPAA1P1, MGAM2, RP11-74M13.5, ITLN2, UGT2A3, RP11-402G3.5, AC023908.1, RP11-885B4.2, GPR79P, TMC3, AC027682.1, FXYD6-FXYD2, RP11-182J1.14, TRBV27, TSPEAR,
RP11-433C9.3, ENDOU, MYCN, DEFB109D, RP11-15B24.3, DEFB109B, RP11-690I21.3, ESRRAP2, UBE2Q2P16, AC096579.13, UBE2Q2P6, OR7E101P, AC004381.8, PPP1R2P2, PFN1P8, TTC36, CRISP3, H3-7, CALCB, DEFB109A, AP002884.2, CSPG4P5, BMS1P21, UBE2Q2P11, CCDC196,
ZNF705A, PTP4A1P6, CCDC179, ENPP7P2, RP11-613H2.1, SHISA6, PRAC2, FOXD3, RP11-113C12.4, SAA1, RFLNA, RP11-322E11.6, SYT14P1, DLGAP2, FER1L6, RAB40AL, RP11-522B15.6, IGKJ3, CLDN34, HMGN2P15, FIGNL2, ADH1C, NTF3, ADAM20P1, RP11-741G21.1,
RP11-481L19.3, PDE4DIPP4, RP5-937E21.8, TMEM191B, RP11-403I13.9, IGKJ4, ACSM1, CTD-2313N18.7, SPINK7, AC090958.5, CTD-2575K13.6, CTD-2547E10.6, PDZK1P1, LINC02881, CSPG4P11, YWHAEP7, FEZF2, TRGV2, RP11-301M17.1, AC093724.2, CH17-385C13.2, ACSM5, RP11-404P21.9, INHCAP, LA16C-60H5.7,
ST3GAL1P1, CD177, PPIEL, LRRC37A6P, RP11-119J18.1, CDX1, CALML3, ANKRD62P1, RP11-478C6.2, CTD-2207L17.1, RP11-69H7.2, XKR7, MRPL35P3, NRXN1, FOXS1, BP-2171C21.2, RP11-402G3.3, OR5BK1P, LRCOL1, RP11-266K4.1, PPP1R2P1, SMIM10L2A, RP13-210D15.4, GCSHP3, FAM86HP,
GLUD1P6, ABCB1, ERICH6, DPYS, RP11-73B2.6, RP11-98L12.2, RTL1, C3orf85, FAM90A12, RPL23AP51, CYP4F25P, ADH1A, CYP2G1P, ACOT6, TRIM26BP, RP1-131F15.2, OR5AH1P, ARSL, PKHD1L1, LILRP2, HMGB1P35, THBS4, RP11-844P9.2, PAH, CFAP47
